adult central nervous system
Drosophila melanogaster, FlyBase phenotype annotations (phenotypic class, or the anatomical structure affected)

Central nervous system of the adult.

Identifier: FBbt:00003623
Synonyms: adult CNS
Parent terms: is a central nervous system; part of adult nervous system
Child terms with annotated genes: adult brain (529); adult cervical connective (3); adult ventral nerve cord (11); cell body rind of adult central nervous system (9); adult interneuron (146); adult neuropil glial sheath (3); adult neuromere (400); adult CNS glial cell (22)
Further genes annotated only to more specific terms: 545

Genes whose perturbation gives this phenotype (11):
- hypnos-3 (hypoxia, anoxia, sensitive 3): hypnos-3<I> PMID:9380715
- Hypnos-1 (Hypoxia, anoxia, sensitive 1): Hypnos-1<N> PMID:9380715
- Vps24 (Vacuolar protein sorting 24): Vps24<1> PMID:33956855
- Uch (Ubiquitin carboxy-terminal hydrolase): Uch<KO> PMID:38212312
- nofD (no object fixation D): nofD<B11>
- SNF4Agamma (SNF4/AMP-activated protein kinase gamma subunit): SNF4Aγ<loe> PMID:12456644
- spin (spinster): spin<EP822> PMID:11340170; spin<1> PMID:11340170; spin<EP822> PMID:11816024
- sol (small optic lobes): sol<16>
- bchs (blue cheese): bchs<5> PMID:12598614; bchs<EP2299> PMID:12598614
- sei (seizure): sei<2> PMID:16272407; sei<1> PMID:16272407
- Adar (Adenosine deaminase acting on RNA): Adar<P> PMID:9380715; Adar<L> PMID:9380715
